# microvillar actin bundle assembly

Organism: Mus musculus
Source: Gene Ontology annotations
Aspect: biological process
Evidence codes: IBA biological aspect of ancestor; ISO sequence orthology

Assembly of the parallel bundle of actin filaments at the core of a microvillus.

Genes annotated directly (1):
- Espn (espin): involved in, IBA; ISO

Identifier: GO:0030034
Parent terms: is a parallel actin filament bundle assembly; part of microvillus assembly
